Cell type: Mitochondrial, Breast
Species: Homo sapiens
Database: singleCellBase
Papers: A Targetable EGFR-Dependent Tumor-Initiating Program in Breast Cancer
Tissue: Breast

Markers, PMID 29091754 (3):
MRPL TOMM40 MDH2
